Organism: Mus musculus
Source: miEAA, miRWalk GO mature

microRNAs (1):
mmu-miR-24-3p

microRNA set: GO0071276 cellular response to cadmium ion
